Gene set: phenylalanine
Organism: Homo sapiens
Source: Harmonizome dataset GeneRIF Biological Term Annotations
Set type: biological term
Association: gene-biological term associations from literature-supported statements describing functions of genes
Measurement: association by literature curation

Genes (53):
- ATP2A1 (ATPase sarcoplasmic/endoplasmic reticulum Ca2+ transporting 1)
- ATP2A2 (ATPase sarcoplasmic/endoplasmic reticulum Ca2+ transporting 2)
- ATP2A3 (ATPase sarcoplasmic/endoplasmic reticulum Ca2+ transporting 3)
- AVP (arginine vasopressin)
- BCHE (butyrylcholinesterase)
- BID (BH3 interacting domain death agonist)
- BRCA1 (BRCA1 DNA repair associated)
- BRIP1 (BRCA1 interacting DNA helicase 1)
- CCK (cholecystokinin)
- CFTR (CF transmembrane conductance regulator)
- CHRNE (cholinergic receptor nicotinic epsilon subunit)
- CYP2C9 (cytochrome P450 family 2 subfamily C member 9)
- FANCD2 (FA complementation group D2)
- FANCE (FA complementation group E)
- FARS2 (phenylalanyl-tRNA synthetase 2, mitochondrial)
- FCGR3A (Fc gamma receptor IIIa)
- FLT3 (fms related receptor tyrosine kinase 3)
- FOXC2 (forkhead box C2)
- FOXP3 (forkhead box P3)
- GCH1 (GTP cyclohydrolase 1)
- GPR4 (G protein-coupled receptor 4)
- HLA-B (major histocompatibility complex, class I, B)
- HLA-DRB1 (major histocompatibility complex, class II, DR beta 1)
- HMGB1 (high mobility group box 1)
- HRH4 (histamine receptor H4)
- HVCN1 (hydrogen voltage gated channel 1)
- IKBKG (inhibitor of nuclear factor kappa B kinase regulatory subunit gamma)
- IL1RN (interleukin 1 receptor antagonist)
- JAK2 (Janus kinase 2)
- LCK (LCK proto-oncogene, Src family tyrosine kinase)
- MAP1LC3A (microtubule associated protein 1 light chain 3 alpha)
- MKNK1 (MAPK interacting serine/threonine kinase 1)
- MMP9 (matrix metallopeptidase 9)
- NGB (neuroglobin)
- OCRL (OCRL inositol polyphosphate-5-phosphatase)
- OLR1 (oxidized low density lipoprotein receptor 1)
- PAH (phenylalanine hydroxylase)
- POLK (DNA polymerase kappa)
- PPARG (peroxisome proliferator activated receptor gamma)
- RAPGEF4 (Rap guanine nucleotide exchange factor 4)
- SCN5A (sodium voltage-gated channel alpha subunit 5)
- SI (sucrase-isomaltase)
- SLC4A11 (solute carrier family 4 member 11)
- SOD1 (superoxide dismutase 1)
- SQSTM1 (sequestosome 1)
- STATH (statherin)
- SYT2 (synaptotagmin 2)
- TEK (TEK receptor tyrosine kinase)
- TPBG (trophoblast glycoprotein)
- TSHR (thyroid stimulating hormone receptor)
- UGT1A10 (UDP glucuronosyltransferase family 1 member A10)
- UGT3A2 (UDP glycosyltransferase family 3 member A2)
- VAV1 (vav guanine nucleotide exchange factor 1)
